Organism: Homo sapiens
Source: Harmonizome dataset GDSC Cell Line Gene Expression Profiles
Set type: cell line
Association: gene-cell line associations by differential expression of gene across cell lines
Measurement: gene expression by microarray

High expression (155):
AQP5, B4GALT4, CMPK1, CIB1, ARHGAP26, TCN1, GABRP, FUT8, NUMB, ATG16L1, RASA1, BACH1, SLC14A1, TM4SF4, TMEM51, PADI1, FAM3C, GBP2, KIF13B, TGFB2, P2RX4, TMPRSS4, DHX8, MMD, TGM2,
MMP7, PLS1, PLAAT4, HSPG2, CD2AP, TNFSF11, TMEM62, RGS2, ITPRID2, LPCAT4, CYP3A5, ADAM28, NET1, ACSL5, KCNK5, F2R, SLC44A4, SELP, PHC2, SERPINA5, NUDT4, FA2H, AGTR1, AKR7A3, DAD1,
ENDOD1, CLDN10, EIF2B2, TESC, F5, TEP1, ITPKA, RMDN3, KLK8, DDX52, RND1, CST2, CNGA1, PACSIN2, TSPAN3, PLAT, MTMR11, STRN3, IL15RA, STN1, SLC4A4, GCC2, CST1, DNMBP, MRPS6,
SLC12A2, SERPINA1, CLINT1, VNN1, MUC5AC, CRYZ, PJA1, CD47, ACP6, TNFRSF10C, TRIM8, SMPD3, FBP2, RPL36AL, CRIP2, SLC15A1, LEPR, TMBIM1, ANXA10, SERPINA4, PLAAT3, WIPF2, CST4, SMAD3, SLC5A3,
RAMP1, LRP10, THRA, ITGB4, MDK, POLG2, CLMN, ZNF702P, SLC6A14, KLK10, PLXNB2, SEC14L1, SYNE2, STS, HNF1B, SLC16A4, WWTR1, GCNT3, ASPH, TSPAN15, RDH11, TFF2, CDH6, MAP3K1, TM2D1,
UPK3B, TTC9, NEK9, TMC5, TOB1, TSPAN1, POLD4, CCPG1, GRB7, PRKCA, KLK11, NPY1R, KLK6, B3GNT3, DEFB1, ANXA11, DNAJB14, SHB, TSC22D3, TM9SF1, SEMA3A, MALL, ANXA4, RBMS2, ADAM8,
CUEDC1, TRAM1, HS3ST1, BARX2, ARL4D

Low expression (383):
AFG3L2, SEH1L, CPAP, GRM8, USP14, MAGEA8, GTF2H1, HRAS, PRKCB, NAT10, HYAL3, GABRB2, TRO, NUP98, CEP76, BMP7, TCTA, AIMP2, TOP3A, SV2C, GRM6, TMEM131L, KIAA1614, VWF, AVP,
RNGTT, FGF12, ACAT1, DNM1L, PHF14, RABEPK, SLC34A1, AGTPBP1, HOXC10, RASSF2, KHSRP, MAB21L1, IGF1, GLRA1, ATP10B, RGS11, TBCD, MPPED2, LCAT, CSPG4, HOXC11, ATOH1, RALBP1, SH2D1A, TRMT1,
OR1F2P, BGN, PSMD14, TIMM44, SP4, OMG, ZBTB24, TMCC2, SLC5A6, CHIA, BASP1, TMEM40, ACACB, OR1F1, AHSA2P, DBF4B, SNRPF, DKC1, ARL5A, GADD45GIP1, SMAD4, CTPS1, HOXD9, RPAIN, NLRP2,
TSSC4, GTF3A, FARSA, ART1, FHL5, CCDC40, DLL3, GCDH, GPR176, PARP11, ITIH3, WNT16, TATDN2, SLC7A9, BET1L, NCAPD2, THOC1, PRMT3, FXR2, LPAR3, RNMT, COPG2, LSM7, RNASEH2B, BMP6,
ODF2, RIMS3, AMBN, GPNMB, GABRG2, SAFB, WRAP53, PIDD1, MMP12, TBC1D13, DSG1, MAP1A, KRT38, LETM1, PAGE1, BAP1, GJA5, IARS1, TELO2, TUSC2, GFAP, ERBB4, CALB1, DUSP2, BATF3,
NFASC, ACAP1, AMD1, THOP1, ZNF343, EXOSC2, CEP192, HIGD1B, RMI1, IFRD2, PRPS1, CYRIA, PPM1E, LGI2, DCTPP1, LGALS13, AZU1, WDR43, PSME4, EMG1, TCF3, SMCHD1, MC2R, MOGAT2, NUCLEOLIN,
GALK1, FXN, BRCA2, R3HDM1, CDK4, PES1, NOL8, PSG7, HP, WDR41, HTT, SPACA1, NOL6, GREB1, COX10, RPA4, MYO7B, TRGV5, MAP4, KCNIP4, ZIC3, TGS1, ATP8B3, TSPAN32, B4GALNT1,
KIF5A, SMC2, KATNB1, SPTB, IP6K2, ITFG2, EPHB1, GFRA2, CDC16, FCER1G, EDNRA, RAD54L2, SIRT3, DDX51, PLEKHJ1, KIR2DL3, FASLG, YJU2B, SNAPC4, TWIST1, IFFO1, XCR1, ACTG2, PLCG1, SACM1L,
IL1RAPL1, VGLL1, ZNF384, APTX, TRIM3, UPF3A, FZR1, UBP1, HBQ1, ALOXE3, NAP1L3, PARP6, PPAN, AMPH, CCL24, CDC25A, MOXD1, GIMAP6, ITIH1, TGM5, METTL4, MCM4, INVS, ZNF623, GAGE3,
CACNA1I, MAGEA5P, CEACAM3, TOR1A, MED22, COLEC11, CLCA3P, RGS16, ABHD6, CDK5RAP2, TNPO2, CCDC69, ZNF79, MAGEA3, SLC1A6, ADCY1, HDC, ZNF208, LILRB5, SLC1A4, DCT, USP47, TEX10, RASGRP1, F2,
DLX2, POLR2E, ANTXR1, FXYD7, RIF1, GPX7, GAD2, ADCY3, RAI2, FAM107A, YKT6, DPEP2, NSMF, PLXDC1, HUNK, PITPNA, MTCP1, KIR2DS3, TWSG1, NDST4, PRG4, LMO1, EPPIN, VAPA, RIMS2,
MKRN2, GEMIN4, SLC25A15, UBE2D4, HTR2B, YOD1, SPTBN5, TEX12, FLG, ACOXL, GPS1, CMKLR1, SENP3, GPR85, USP22, KLRC4, PIK3CG, LTBP1, CUL4A, RAD51, TAF6L, CD86, COX6A2, APBB1IP, PDE3B,
LIG1, GPR17, C1QBP, NUP214, GRIK3, SERPINC1, GIP, EGR4, RFC3, ZNF667, ZDHHC18, TCP11L1, CYC1, TTN, OPA3, PXMP2, RAP2A, ALOX15B, DAPK3, MYBBP1A, MEF2C, CRYBA1, EIF3B, BRPF1, CYCS,
ETV2, KCNB1, FEZF2, ARHGAP35, FASTKD1, VASH1, MCM2, MCHR1, FCER2, PRKG2, PCOTH, MT3, NXPE4, FSHB, EMILIN2, NEK3, EDF1, WT1-AS, NPBWR2, TEX261, LEFTY1, SKIC2, PTH1R, TBC1D31, FLJ20712,
ANKRD7, CDH22, NPHP1, ZBTB43, UMPS, CHD1L, GNA12, RPP40, EXO1, SETD4, RORA, TMEM121, DOHH, ERN1, SNTG2, STXBP5L, KIR2DL1, GUCA1A, KLRC3, PTPRD, P3H2, MRPL41, IPPK, RGS12, PSMG2,
MBD3, CCT7, FANCC, LAIR1, CORO7, PRKDC, CTNS, ADM2

Gene list: CFPAC-1
This line was derived from a pancreatic duct adenocarcinoma (liver metastasis) from a patient with cystic fibrosis. (BRENDA Tissue and Enzyme Source Ontology, BTO_0004738)
